# retinal ischemia

Organism: Rattus norvegicus
Source: Alliance of Genome Resources disease annotations
Evidence codes: IEP expression pattern

An ischemia that is characterized by restriction in blood supply to the retina.

Associated genes (7):
- Hif1a (hypoxia inducible factor 1 subunit alpha): marker, IEP PMID:23537149
- Hmox1 (heme oxygenase 1): marker, IEP PMID:23537149
- Mmp9 (matrix metallopeptidase 9): marker, IEP PMID:23537149
- Ngb (neuroglobin): marker, IEP PMID:22553688
- Ptger4 (prostaglandin E receptor 4): marker, IEP PMID:12821538
- Thy1 (Thy-1 cell surface antigen): marker, IEP PMID:23537149
- Vegfa (vascular endothelial growth factor A): marker, IEP PMID:23537149

Identifier: DOID:12510
Parent terms: is a retinal vascular disease; is a ischemia
